Gene list: Plasma cell - Lymph Node
Species: Homo sapiens
Database: Enrichr library HuBMAP ASCTplusB augmented 2022
Set type: marker genes of a cell type
Resource: https://hubmapconsortium.github.io/ccf-asct-reporter/

Genes (104):
ABCB4, AICDA, AIM2, BCL2A1, BIRC3, BTBD6P1, BTK, CARD11, CCND2, CCR4, CCR6, CD180, CD19, CD1C, CD22, CD27, CD38, CD40, CD5, CD74, CD79A, CD79B, CD80, CLEC17A, CLECL1,
CR2, CTSS, CXCR5, CYBB, DNAJC5B, DTX1, ELMO1, ETS1, FCER2, FCRL1, FCRL2, FCRL3, FCRL4, FCRLA, FGL2, GAPT, HLA-DOB, HLA-E, HNRNPA1P70, IGHD, IGHV5-78, IGKV1-39, IGKV5-2, IGLC6, IL10,
IL10RA, IL2RA, IL2RB, IL2RG, IL7, IRAG2, IRF4, IRF8, ITGA4, ITGB2, JAK3, KLHL14, LRRC18, LTB, LY86, MAP4K1, MS4A1, NCF1B, PAX5, PIK3CG, PNOC, PRAMENP, PRDM1, PRKCB, PTPRC,
RASGRP2, RP11-404F10.6, RP11-564A8.8, RP11-876N24.1, RUBCNL, RUNX3, SDC1, SERPINA9, SIT1, SLA, SP140, STAP1, STX11, TASL, TCF7, TCL1A, TLR1, TLR10, TLR6, TLR7, TNF, TNFRSF13B, TNFRSF17, TNFRSF1B, TNFRSF9,
VPREB3, WDFY4, ZEB1, ZEB2
